Oligodendrocyte precursor cell, Brain, Glioblastoma
Homo sapiens, CellMarker 2.0

Cell Ontology: CL:0002453
Papers: Glioblastoma epigenome profiling identifies SOX10 as a master regulator of molecular tumour subtype. Nature communications 2020 (PMID 33339831)
Tissue: Brain
Condition: Glioblastoma

Marker genes (1):
- SOX10 (SRY-box transcription factor 10): experiment (PMID 33339831)
